Organism: Xenopus tropicalis
Source: Alliance of Genome Resources disease annotations
Evidence codes: IEA electronic annotation

Associated genes (1):
- opa1 (optic atrophy 1 (autosomal dominant)): implicated via orthology, IEA based on OPA1 (Hsa); IEA based on MGM1 (Sce)

Disease: mitochondrial DNA depletion syndrome 14
A mitochondrial DNA depletion syndrome that is characterized by severe lethal infantile mitochondrial encephalomyopathy and hypertrophic cardiomyopathy, with hypotonia and peripheral hypertonia with opisthotonic posturing, as well as feeding difficulties and profound neurodevelopmental delay, and has material basis in homozygous mutation in the OPA1 mitochondrial dynamin like GTPase gene on chromosome 3q29.
Identifier: DOID:0080336
Synonyms: mitochondrial DNA depletion syndrome 14 (cardioencephalomyopathic type); mitochondrial DNA depletion syndrome 14 (encephalocardiomyopathic type); MTDPS14
Parent terms: is a mitochondrial DNA depletion syndrome; is a mitochondrial myopathy; is a mitochondrial encephalomyopathy
